Organism: Mus musculus
Source: Mouse Genome Informatics, Mammalian Phenotype annotations of single-gene genotypes

Genes whose perturbation gives this phenotype (3):
- Stk11 (serine/threonine kinase 11): Stk11<tm1Tpm>/Stk11<+> PMID:12218179
- Smad4 (SMAD family member 4): Smad4<tm1Mmt>/Smad4<+> PMID:10626800
- Ap1m2 (adaptor protein complex AP-1, mu 2 subunit): Ap1m2<tm1.1Ohno>/Ap1m2<tm1.1Ohno> PMID:23684748

Phenotype: duodenum polyps
development of numerous growths that are connected to and protrude from the mucous membrane of the duodenum
Identifier: MP:0008012
Synonyms: duodenal polyposis; duodenal polyps
Parent terms: is a abnormal duodenum morphology; is a intestine polyps
